Organism: Homo sapiens
Source: Enrichr library GWAS Catalog 2025
Set type: genes mapped to variants associated with a trait
Resource: https://www.ebi.ac.uk/gwas

Genes (16):
- ABCB5 (ATP binding cassette subfamily B member 5)
- CLASP1 (cytoplasmic linker associated protein 1)
- DNAJC16 (DnaJ heat shock protein family (Hsp40) member C16)
- GYS2 (glycogen synthase 2)
- KCNIP4 (potassium voltage-gated channel interacting protein 4)
- KCNMB2 (potassium calcium-activated channel subfamily M regulatory beta subunit 2)
- MMP16 (matrix metallopeptidase 16)
- NIBAN1 (niban apoptosis regulator 1)
- PBX1 (PBX homeobox 1)
- PDE11A (phosphodiesterase 11A)
- PKD1L2 (polycystin 1 like 2 (gene/pseudogene))
- SLC38A6 (solute carrier family 38 member 6)
- TGFA (transforming growth factor alpha)
- TGFBR1 (transforming growth factor beta receptor 1)
- VPS13B (vacuolar protein sorting 13 homolog B)
- WRN (WRN RecQ like helicase)

Set: COUGH IN RESPONSE TO ANGIOTENSIN-CONVERTING ENZYME INHIBITOR DRUGS
